Compounds and their targets, DGIdb
Organism: Homo sapiens
Each line gives the genes, then the name.

CSF2 (vaccine; ChEMBL, TTD) -> PEXASTIMOGENE DEVACIREPVEC
CSF2RA (TTD) -> GM-CSF cancer vaccine
CSF2RA (TTD) -> Myeloma cancer vaccine
CSF2RA (TTD) -> MOLGRAMOSTIM
CSF2RA (TTD) -> Leukemia cancer vaccine
CSF2RA (TTD) -> Colorectal cancer vaccine
CSF2RA (TTD) -> B-cell lymphoma vaccine
CSF2RA (TTD) -> Pancreatic cancer vaccine
CSF2RA (TTD) -> KH-901
CSF2RA (TTD); CSF2 (inhibitor; ChEMBL, TTD, TdgClinicalTrial) -> OTILIMAB
CSF2RA (TTD); IL2RB (TTD) -> AFTVac
CSF2RA (TTD); PTPRC (NCI); MYC (NCI) -> MILODISTIM
CSF2RA (TdgClinicalTrial) -> CG0070
CSF2RA (TdgClinicalTrial); CSF2 (TTD) -> TALIMOGENE LAHERPAREPVEC
CSF2RA (antibody, inhibitor; ChEMBL, GuideToPharmacology, TTD, TdgClinicalTrial); CSF2RB (inhibitor; ChEMBL); CSF2 (TTD) -> MAVRILIMUMAB
CSF2RB (TTD) -> DT388IL-3
CSF2RB (TTD) -> TPI ASM8
CSF2RB (TTD); CANX (NCI) -> LERIDISTIM
CSF2RB (TTD); IL3RA (binder; ChEMBL, TTD) -> TALACOTUZUMAB
CSF2RB (agonist; ChEMBL); EPOR (agonist; ChEMBL, GuideToPharmacology, TTD); EPO (TTD) -> CIBINETIDE
CSF2RB (agonist; ChEMBL, TEND, TdgClinicalTrial); CSF2RA (agonist; ChEMBL, TEND, TTD, TdgClinicalTrial) -> SARGRAMOSTIM
CSF3 (TTD) -> DA-3031
CSF3 (TTD) -> MK-4214
CSF3 (TTD) -> RECOMBINANT HUMAN ALBUMIN-HUMAN GRANULOCYTE COLONY-STIMULATING FACTOR
CSF3 (TTD) -> PEGFILGRASTIM BIOSIMILAR LA-EP2006
CSF3 (TTD) -> EFBEMALENOGRASTIM ALFA
CSF3R (TTD) -> Peg-G-CSF
CSF3R (TTD) -> SBC-014
CSF3R (TTD) -> MK-6302
CSF3R (TTD) -> AX-200
CSF3R (TTD); CSF1R (TTD); NTRK1 (TTD) -> PLX7486
CSF3R (TTD, TdgClinicalTrial) -> MAXY-G34
CSF3R (TdgClinicalTrial) -> INS-20
CSF3R (TdgClinicalTrial) -> GLYCOPEG-GCSF
CSF3R (TdgClinicalTrial) -> INS-19
CSF3R (TdgClinicalTrial) -> FILGRAMSTIM
CSF3R (agonist; ChEMBL) -> LIPEGFILGRASTIM
CSF3R (agonist; ChEMBL) -> REGRAMOSTIM
CSF3R (agonist; ChEMBL) -> PEGTEOGRASTIM
CSF3R (agonist; ChEMBL) -> BALUGRASTIM
